Curated Gene Ontology annotations of one organism
Evidence codes: ISS sequence or structural similarity

mitochondrial inner membrane (cellular component, GO:0005743)
- MT-CYB (Cytochrome b): located in, ISS

Organism: Antechinus godmani
